# transcription from RNA polymerase II promoter (GO:0006366)

Organism: Saccharomyces cerevisiae
Source: YeastEnrichr library GO Biological Process 2018
Set type: genes annotated to a Gene Ontology biological process

Genes (66):
- RSC4 (Rsc4p)
- YSH1 (cleavage polyadenylation factor subunit YSH1)
- RSC1 (RSC subunit protein RSC1)
- RTT102 (Rtt102p)
- SUB2 (ATP-dependent RNA helicase SUB2)
- DST1 (transcription elongation factor DST1)
- RAD6 (E2 ubiquitin-conjugating protein RAD6)
- HPC2 (Hpc2p)
- RPO21 (DNA-directed RNA polymerase II core subunit RPO21)
- THP2 (Thp2p)
- KIN28 (TFIIH complex serine/threonine-protein kinase subunit KIN28)
- ISW1 (chromatin-remodeling ATPase ISW1)
- RPB10 (DNA-directed RNA polymerase core subunit RPB10)
- RSC3 (Rsc3p)
- RPB9 (DNA-directed RNA polymerase II core subunit RPB9)
- SSU72 (RNA polymerase II subunit A C-terminal domain phosphatase)
- TFB3 (TFIIH/NER complex subunit TFB3)
- HIR2 (Hir2p)
- SUS1 (Sus1p)
- RPB5 (DNA-directed RNA polymerase core subunit RPB5)
- RSC2 (Rsc2p)
- EAF3 (Eaf3p)
- YJR084W (uncharacterized protein)
- NHP6B (high-mobility group nucleosome-binding protein)
- SUB1 (chromatin-binding transcription coactivator SUB1)
- CFT1 (cleavage/polyadenylation factor CFT1)
- RPB2 (DNA-directed RNA polymerase II core subunit RPB2)
- CTK1 (cyclin-dependent serine/threonine protein kinase CTK1)
- RBA50 (Rba50p)
- HFI1 (Hfi1p)
- POP2 (CCR4-NOT core DEDD family RNase subunit POP2)
- ISW2 (DNA translocase)
- HIR3 (Hir3p)
- MED4 (Med4p)
- RPC10 (DNA-directed RNA polymerase core subunit RPC10)
- TFA2 (transcription factor TFIIE subunit TFA2)
- THP1 (Thp1p)
- LEO1 (Paf1-complex subunit LEO1)
- TBF1 (Tbf1p)
- RTR1 (RNA polymerase II subunit B1 CTD phosphatase RTR1)
- SGV1 (cyclin-dependent serine/threonine protein kinase SGV1)
- TOP1 (DNA topoisomerase 1)
- PAF1 (Paf1p)
- ELF1 (Elf1p)
- TFB4 (TFIIH/NER complex subunit TFB4)
- TFB2 (TFIIH/NER complex subunit TFB2)
- TFB1 (TFIIH/NER complex subunit TFB1)
- STH1 (RSC chromatin remodeling complex ATPase subunit STH1)
- CTR9 (Ctr9p)
- RSC9 (Rsc9p)
- RPB7 (DNA-directed RNA polymerase II subunit RPB7)
- THO2 (Tho2p)
- RSC8 (Rsc8p)
- TFA1 (transcription factor TFIIE subunit TFA1)
- NUT1 (Nut1p)
- TFB5 (TFIIH complex subunit TFB5)
- NOT5 (CCR4-NOT core subunit NOT5)
- RTT106 (Rtt106p)
- SOH1 (mediator complex subunit SOH1)
- RPB8 (DNA-directed RNA polymerase core subunit RPB8)
- HPR1 (Hpr1p)
- RPB3 (DNA-directed RNA polymerase II core subunit RPB3)
- INO80 (chromatin-remodeling ATPase INO80)
- RPB4 (DNA-directed RNA polymerase II subunit RPB4)
- RPO26 (DNA-directed RNA polymerase core subunit RPO26)
- RPD3 (histone deacetylase RPD3)
